Relations of Homo sapiens PABPC5 in curated interaction databases, through Pathway Commons

PABPC5 interacts with ACIN1 (BioGRID) [PMID 33961781]; ANLN (BioGRID) [PMID 31586073]; APOBEC3B (BioGRID) [PMID 33961781]; APOBEC3D (BioGRID) [PMID 33961781]; APOBEC3F (BioGRID) [PMID 33961781]; AQR (BioGRID) [PMID 33961781]; ASCC2 (BioGRID) [PMID 33961781]; ASCC3 (BioGRID) [PMID 33961781]; ATXN2 (BioGRID) [PMID 33961781]; AURKB (BioGRID) [PMID 31586073]; BUD31 (BioGRID) [PMID 33961781]; CASC3 (BioGRID) [PMID 33961781]; CCDC12 (BioGRID) [PMID 33961781]; CCDC9 (BioGRID) [PMID 33961781]; CFTR (IntAct/BioGRID) [PMID 26618866]; CHERP (BioGRID) [PMID 33961781]; CLK2 (BioGRID) [PMID 33961781]; CLK3 (BioGRID) [PMID 33961781]; CSDE1 (BioGRID) [PMID 33961781]; CWF19L2 (BioGRID) [PMID 33961781]; DDX54 (BioGRID) [PMID 33961781]; DHX29 (BioGRID) [PMID 33961781]; DHX30 (BioGRID) [PMID 33961781]; DHX36 (BioGRID) [PMID 33961781]; DHX57 (BioGRID) [PMID 33961781].
PABPC5 interacts with DKC1 (BioGRID) [PMID 33961781]; DUSP11 (BioGRID) [PMID 33961781]; ECT2 (BioGRID) [PMID 31586073]; ELAVL2 (BioGRID) [PMID 33961781]; ELAVL3 (BioGRID) [PMID 33961781]; EPHB6 (IntAct/BioGRID) [PMID 35384245]; ESR1 (IntAct) [PMID 21182203]; ESR2 (IntAct/BioGRID) [PMID 21182203]; FAM120A (BioGRID) [PMID 33961781]; FAM120C (BioGRID) [PMID 33961781]; FASTKD2 (BioGRID) [PMID 33961781]; HDLBP (BioGRID) [PMID 33961781]; HELZ (BioGRID) [PMID 33961781]; HELZ2 (BioGRID) [PMID 33961781]; HERC1 (BioGRID) [PMID 33961781]; HNRNPA1 (BioGRID) [PMID 33961781]; HNRNPA3 (BioGRID) [PMID 33961781]; HNRNPC (BioGRID) [PMID 33961781]; HNRNPCL1 (BioGRID) [PMID 33961781]; HNRNPR (BioGRID) [PMID 33961781]; HPCAL1 (BioGRID) [PMID 33961781]; IGF2BP2 (BioGRID) [PMID 33961781]; IGF2BP3 (BioGRID) [PMID 33961781]; ILF3 (BioGRID) [PMID 33961781]; IREB2 (BioGRID) [PMID 33961781].
PABPC5 interacts with ISY1 (BioGRID) [PMID 33961781]; KIF14 (BioGRID) [PMID 31586073]; KIF20A (BioGRID) [PMID 31586073]; KRI1 (BioGRID) [PMID 33961781]; LARP1 (BioGRID) [PMID 33961781]; LARP1B (BioGRID) [PMID 33961781]; LARP4 (BioGRID) [PMID 33961781]; LARP4B (BioGRID) [PMID 33961781]; MATR3 (BioGRID) [PMID 33961781]; MEPCE (BioGRID) [PMID 29845934]; MKRN1 (BioGRID) [PMID 33961781]; MKRN2 (BioGRID) [PMID 33961781]; MOV10 (BioGRID) [PMID 33961781]; MRPL52 (BioGRID) [PMID 33961781]; MRPS9 (BioGRID) [PMID 33961781]; MTERF3 (BioGRID) [PMID 33961781]; NCBP3 (BioGRID) [PMID 33961781]; NCOA5 (BioGRID) [PMID 33961781]; NUFIP2 (BioGRID) [PMID 33961781]; PABPC1 (BioGRID) [PMID 33961781]; PABPC1L (BioGRID) [PMID 33961781]; PABPC4L (BioGRID) [PMID 33961781]; PABPN1 (BioGRID) [PMID 33961781]; PAIP1 (BioGRID) [PMID 33961781]; PAIP2 (IntAct/BioGRID) [PMID 32296183, 33961781].
PABPC5 interacts with PAIP2B (BioGRID) [PMID 33961781]; PAN3 (BioGRID) [PMID 33961781]; PHAX (BioGRID) [PMID 33961781]; PNN (BioGRID) [PMID 33961781]; PPHLN1 (BioGRID) [PMID 33961781]; PPIG (BioGRID) [PMID 33961781]; PRKN (BioGRID) [PMID 35256949]; PRKRA (BioGRID) [PMID 33961781]; PRR3 (BioGRID) [PMID 33961781]; PTBP3 (BioGRID) [PMID 33961781]; PTCD1 (BioGRID) [PMID 33961781]; PUM1 (BioGRID) [PMID 33961781]; PUM2 (BioGRID) [PMID 33961781]; RALY (BioGRID) [PMID 33961781]; RBBP6 (BioGRID) [PMID 33961781]; RBM19 (BioGRID) [PMID 33961781]; RBM45 (BioGRID) [PMID 33961781]; RBM7 (BioGRID) [PMID 33961781]; RBMS2 (BioGRID) [PMID 33961781]; RBMXL1 (BioGRID) [PMID 33961781]; RC3H1 (BioGRID) [PMID 30209976]; RC3H2 (BioGRID) [PMID 30209976]; REXO1L1P (BioGRID) [PMID 33961781]; RFX3 (IntAct/BioGRID) [PMID 26186194, 28514442]; RPL26L1 (BioGRID) [PMID 33961781].
PABPC5 interacts with RPS15 (BioGRID) [PMID 33961781]; SAFB2 (BioGRID) [PMID 33961781]; SF3B2 (BioGRID) [PMID 33961781]; SLTM (BioGRID) [PMID 33961781]; SRRM2 (BioGRID) [PMID 33961781]; SRRT (BioGRID) [PMID 33961781]; SRSF1 (BioGRID) [PMID 33961781]; SRSF10 (BioGRID) [PMID 33961781]; SRSF8 (BioGRID) [PMID 33961781]; SRSF9 (BioGRID) [PMID 33961781]; STAU1 (BioGRID) [PMID 33961781]; STAU2 (BioGRID) [PMID 33961781]; STRBP (BioGRID) [PMID 33961781]; SUGP2 (BioGRID) [PMID 33961781]; TNIP2 (BioGRID) [PMID 27609421]; TRA2A (BioGRID) [PMID 33961781]; TRA2B (BioGRID) [PMID 33961781]; TRIM71 (BioGRID) [PMID 33961781]; TRUB2 (BioGRID) [PMID 33961781]; TWNK (BioGRID) [PMID 33961781]; U2SURP (BioGRID) [PMID 33961781]; UPF1 (BioGRID) [PMID 33961781]; XAB2 (BioGRID) [PMID 33961781]; YBX1 (BioGRID) [PMID 33961781]; YBX2 (BioGRID) [PMID 33961781].
PABPC5 interacts with YBX3 (BioGRID) [PMID 33961781]; YTHDC1 (BioGRID) [PMID 33961781]; YTHDC2 (BioGRID) [PMID 33961781]; ZC3H11A (BioGRID) [PMID 33961781]; ZC3H13 (BioGRID) [PMID 33961781]; ZC3H14 (BioGRID) [PMID 33961781]; ZC3H18 (BioGRID) [PMID 33961781]; ZCCHC3 (BioGRID) [PMID 33961781]; ZCCHC8 (BioGRID) [PMID 33961781]; ZCCHC9 (BioGRID) [PMID 33961781]; ZFR (BioGRID) [PMID 33961781]; ZNF326 (BioGRID) [PMID 33961781]; ZSCAN21 (BioGRID) [PMID 33961781].